Curated Gene Ontology annotations of one organism
Evidence codes: ISS sequence or structural similarity

mitochondrial inner membrane (cellular component, GO:0005743)
- MT-CYB (Cytochrome b): located in, ISS

Organism: Ctenomys pearsoni
